# protein localization to kinetochore (GO:0034501)

Organism: Caenorhabditis elegans
Source: WormEnrichr library GO Biological Process GeneRIF
Set type: genes linked to the term through PubMed papers that mention both

Genes (17):
knl-1, spdl-1, pch-2, hcp-2, knl-2, hcp-3, hcp-6, hcp-1, tac-1, bub-1, npp-5, lin-53, zyg-9, bub-3, hcp-4, plk-1, mdf-1
